GO term: N-acylsphingosine amidohydrolase activity
Species: Macaca mulatta
Database: Gene Ontology annotations
Description: Catalysis of the reaction: an N-acylsphing-4-enine + H2O = a fatty acid + sphing-4-enine.
Identifier: GO:0017040
Parent terms: is a hydrolase activity, acting on carbon-nitrogen (but not peptide) bonds, in linear amides
Aspect: molecular function
Evidence codes: IBA biological aspect of ancestor; IEA electronic annotation

Genes annotated directly (2):
- NAAA (N-acylethanolamine acid amidase): enables, IEA
- ASAH1 (N-acylsphingosine amidohydrolase 1): enables, IEA; IBA

Genes annotated directly: enables, IBA; IEA (4):
- ACER1 (alkaline ceramidase 1)
- ACER2 (alkaline ceramidase 2)
- ACER3 (alkaline ceramidase 3)
- ASAH2 (N-acylsphingosine amidohydrolase 2)
